postsynaptic actin cytoskeleton organization
Homo sapiens, Harmonizome dataset SynGO Synaptic Gene Annotations

Set type: biological term
Association: gene-biological terms associations from curated gene annotations
Measurement: association by literature curation

Genes (22):
ABI2 ACTR3 ADGRB1 ARF1 ARHGEF7 CPNE6 DBN1 DBNL EZR FARP1 FRMPD4 MYH10 NOS1AP PPP1R9A RAC1 RAC3 ROCK2 SH3GL2 SIPA1L1 SRCIN1 WASF2 WASL
